Organism: Rattus norvegicus
Source: Rat Genome Database disease ontology annotations
Evidence codes: ISO sequence orthology

Genes annotated directly (2):
- Stat6 (signal transducer and activator of transcription 6): ISO from CTD PMID:23313952
- Nab2 (Ngfi-A binding protein 2): ISO from CTD PMID:23313952

Disease: Solitary Fibrous Tumors
Rare neoplasms of mesenchymal origin, usually benign, and most commonly involving the PLEURA (see SOLITARY FIBROUS TUMOR, PLEURAL). They also are found in extrapleural sites.
Identifier: DOID:9002958
Synonyms: Solitary Fibrous Tumor
Parent terms: is a fibroma
